Disease: ICHTHYOSIS PREMATURITY SYNDROME
Species: Homo sapiens
Database: DisGeNET, all sources
UMLS: C1837610
Class: Disease or Syndrome

Score 0.3 or more (1):
SLC27A4

Score below 0.1, mostly text-mined (8):
CAD, CALM1, CALM2, CALM3, KRIT1, RPE65, ISYNA1, CAMKMT
